# Natriuretic Peptide, Brain

Organism: Homo sapiens
Source: Enrichr library PhenGenI Association 2021
Set type: genes mapped to variants associated with a trait
Resource: https://www.ncbi.nlm.nih.gov/gap/phegeni

Genes (45):
- SUGT1P4-STRA6LP-CCDC180 (SUGT1P4-STRA6LP-CCDC180 readthrough)
- RSL24D1P9 (ribosomal L24 domain containing 1 pseudogene 9)
- EIF1B-AS1 (EIF1B antisense RNA 1)
- DYNLRB2 (dynein light chain roadblock-type 2)
- SLC9A6 (solute carrier family 9 member A6)
- UNGP1 (uracil-DNA glycosylase pseudogene 1)
- TBX5 (T-box transcription factor 5)
- TSNAX-DISC1 (TSNAX-DISC1 readthrough (NMD candidate))
- KALRN (kalirin RhoGEF kinase)
- CALB1 (calbindin 1)
- EFNB2 (ephrin B2)
- RPL5P19 (ribosomal protein L5 pseudogene 19)
- NFU1P2 (NFU1 iron-sulfur cluster scaffold pseudogene 2)
- SNX7 (sorting nexin 7)
- MIR548A1 (microRNA 548a-1)
- CDH19 (cadherin 19)
- NPPB (natriuretic peptide B)
- KCNIP4 (potassium voltage-gated channel interacting protein 4)
- HNRNPA1L3 (heterogeneous nuclear ribonucleoprotein A1 like 3)
- MYRIP (myosin VIIA and Rab interacting protein)
- LOC100499484
- RPS8P3 (ribosomal protein S8 pseudogene 3)
- TRQ-CTG1-3 (tRNA-Gln (anticodon CTG) 1-3)
- TMEM114 (transmembrane protein 114)
- DISC1 (DISC1 scaffold protein)
- NBN (nibrin)
- ATF1P1 (activating transcription factor 1 pseudogene 1)
- DECR1 (2,4-dienoyl-CoA reductase 1)
- MIR5011 (microRNA 5011)
- NAALADL2 (N-acetylated alpha-linked acidic dipeptidase like 2)
- ITGBL1 (integrin subunit beta like 1)
- GLYATL1 (glycine-N-acyltransferase like 1)
- ELAPOR1 (endosome-lysosome associated apoptosis and autophagy regulator 1)
- KAT6B (lysine acetyltransferase 6B)
- KLKB1 (kallikrein B1)
- MAF (MAF bZIP transcription factor)
- RPS26P51 (ribosomal protein S26 pseudogene 51)
- ST18 (ST18 C2H2C-type zinc finger transcription factor)
- GLYATL1P2 (glycine-N-acyltransferase like 1 pseudogene 2)
- LINC00534 (long independently transcribed non-coding RNA 534)
- GAPDHP67 (glyceraldehyde 3 phosphate dehydrogenase pseudogene 67)
- NCAM1 (neural cell adhesion molecule 1)
- GLULP5 (glutamate-ammonia ligase pseudogene 5)
- CHRM3 (cholinergic receptor muscarinic 3)
- NFIA (nuclear factor I A)
